iModulon: SigS iModulon
Species: Staphylococcus aureus USA300
Database: iModulonDB, dataset staph_precise165
Function: Stress Response
Category: regulatory
Method: independent component analysis of an RNA expression compendium
Expression variance explained: 2.18%

Member genes:
- sqrdL (USA300HOU_RS14950): oxidoreductase [Function unknown]
- sqrdL (USA300HOU_RS14955): FAD-dependent pyridine nucleotide-disulfide oxidoreductase [Function unknown]
- USA300HOU_RS00570: hypothetical protein
- sirC (USA300HOU_RS00590): iron ABC transporter permease [Inorganic ion transport and metabolism]
- czcD (USA300HOU_RS00895): cation transporter [Inorganic ion transport and metabolism]
- USA300HOU_RS00900: hypothetical protein
- USA300HOU_RS02105: hypothetical protein
- proP (USA300HOU_RS03005): proline/betaine transporter [Carbohydrate transport and metabolism]
- USA300HOU_RS03300: hypothetical protein
- USA300HOU_RS03670: hypothetical protein
- USA300HOU_RS03690: hypothetical protein
- USA300HOU_RS03920: lipid kinase [Signal transduction mechanisms]
- USA300HOU_RS04300: hypothetical protein
- USA300HOU_RS04305: hypothetical protein
- USA300HOU_RS04330: hypothetical protein
- ohR (USA300HOU_RS04350): organic hydroperoxide reductase OsmC/OhrA [Post-translational modification, protein turnover, and chaperones]
- USA300HOU_RS05730: hypothetical protein
- USA300HOU_RS15780
- spaE (USA300HOU_RS09675): hypothetical protein [Inorganic ion transport and metabolism]
- mutF (USA300HOU_RS09680): bacitracin ABC transporter ATP-binding protein [Defense mechanisms]
- USA300HOU_RS09685: peptidase S8 [Post-translational modification, protein turnover, and chaperones]
- USA300HOU_RS10415: pectate lyase [Function unknown]
- USA300HOU_RS10905: hypothetical protein
- USA300HOU_RS11345: membrane protein [Function unknown]
- USA300HOU_RS11955: toxin
- hutG (USA300HOU_RS12630): formimidoylglutamase [Amino acid transport and metabolism]
- tcaR (USA300HOU_RS12755): transcriptional regulator [Transcription]
- USA300HOU_RS12760: membrane protein [Function unknown]
- hrtB (USA300HOU_RS12775): hemin ABC transporter permease [Inorganic ion transport and metabolism]
- ydaG (USA300HOU_RS12885): general stress protein [Function unknown]
- USA300HOU_RS13170: hypothetical protein [Function unknown]
- ybbL (USA300HOU_RS13310): ABC transporter ATP-binding protein [Function unknown]
- poxB (USA300HOU_RS13770): pyruvate oxidase [Amino acid transport and metabolism]
- cidB (USA300HOU_RS13775): holin-like protein CidB [Cell wall/membrane/envelope biogenesis]
- crtQ (USA300HOU_RS13910): 4,4'-diaponeurosporenoate glycosyltransferase [Cell wall/membrane/envelope biogenesis]
- crtP (USA300HOU_RS13915): diapolycopene oxygenase [Energy production and conversion]
- crtO (USA300HOU_RS13920): hypothetical protein [Function unknown]
- USA300HOU_RS14120: hypothetical protein
- USA300HOU_RS14145: antibiotic biosynthesis monooxygenase [Function unknown]
- seca2 (USA300HOU_RS14395): accessory Sec system translocase SecA2 [ Intracellular trafficking, secretion, and vesicular transport]
- USA300HOU_RS14630: DNA-binding protein
